Disease: Keloid
Species: Homo sapiens
Database: DisGeNET, all sources
UMLS: C0022548
Class: Acquired Abnormality

Score 0.3 or more (35):
NEDD4, COL1A1, COL3A1, ASPN, ALB, ARHGDIA, FOXL2, CAPG, CLIC1, COL5A1, CRABP1, EIF5A, FGG, FTH1, FTL, SFN, HBD, LGALS1, MIF, PRDX1, SERPINF1, PFN1, SERPINB5, RAN, S100A4,
S100A8, S100A9, S100A10, TAGLN, PRDX2, TPM1, MYDGF, TPSB2, MYL6B, ACTRT2

Score 0.1 to 0.3 (5):
- APC (APC regulator of Wnt signaling pathway)
- ATP7A (ATPase copper transporting alpha)
- CREBBP (CREB binding lysine acetyltransferase)
- EP300 (EP300 lysine acetyltransferase)
- TGFB1 (transforming growth factor beta 1)

Score below 0.1, mostly text-mined (125):
- CTNNB1 (catenin beta 1)
- STAT3 (signal transducer and activator of transcription 3)
- IL6 (interleukin 6)
- SERPINE1 (serpin family E member 1)
- MIR21 (microRNA 21)
- FN1 (fibronectin 1)
- HLA-DRB1 (major histocompatibility complex, class II, DR beta 1)
- TP53 (tumor protein p53)
- SERPINH1 (serpin family H member 1)
- CCN2 (cellular communication network factor 2)
- FLNA (filamin A)
- HMGB1 (high mobility group box 1)
- REN (renin)
- VDR (vitamin D receptor)
- VEGFA (vascular endothelial growth factor A)
- CTSG (cathepsin G)
- GDF9 (growth differentiation factor 9)
- GSK3B (glycogen synthase kinase 3 beta)
- HLA-DQA1 (major histocompatibility complex, class II, DQ alpha 1)
- IL10 (interleukin 10)
- SMAD2 (SMAD family member 2)
- SMAD7 (SMAD family member 7)
- MMP2 (matrix metallopeptidase 2)
- MMP13 (matrix metallopeptidase 13)
- SERPINB2 (serpin family B member 2)
- PTEN (phosphatase and tensin homolog)
- S100A12 (S100 calcium binding protein A12)
- SFRP1 (secreted frizzled related protein 1)
- TNF (tumor necrosis factor)
- POSTN (periostin)
- CTHRC1 (collagen triple helix repeat containing 1)
- MIR29A (microRNA 29a)
- ACTB (actin beta)
- AGT (angiotensinogen)
- AKT1 (AKT serine/threonine kinase 1)
- ARG1 (arginase 1)
- CCND1 (cyclin D1)
- BGN (biglycan)
- BMP1 (bone morphogenetic protein 1)
- DDR1 (discoidin domain receptor tyrosine kinase 1)
- CALCA (calcitonin related polypeptide alpha)
- CAV1 (caveolin 1)
- RUNX2 (RUNX family transcription factor 2)
- CCK (cholecystokinin)
- CDK11B (cyclin dependent kinase 11B)
- CDH11 (cadherin 11)
- CDKN2A (cyclin dependent kinase inhibitor 2A)
- COL10A1 (collagen type X alpha 1 chain)
- COMP (cartilage oligomeric matrix protein)
- CTSB (cathepsin B)
- CTSD (cathepsin D)
- DCN (decorin)
- ACE (angiotensin I converting enzyme)
- DPP4 (dipeptidyl peptidase 4)
- EDN1 (endothelin 1)
- EGFR (epidermal growth factor receptor)
- FAP (fibroblast activation protein alpha)
- FBN2 (fibrillin 2)
- FGF2 (fibroblast growth factor 2)
- FOXM1 (forkhead box M1)
- GLB1 (galactosidase beta 1)
- NR3C1 (nuclear receptor subfamily 3 group C member 1)
- HAS1 (hyaluronan synthase 1)
- HGF (hepatocyte growth factor)
- NRG1 (neuregulin 1)
- HLA-DQB1 (major histocompatibility complex, class II, DQ beta 1)
- HNRNPH3 (heterogeneous nuclear ribonucleoprotein H3)
- HSPA4 (heat shock protein family A (Hsp70) member 4)
- HSPA9 (heat shock protein family A (Hsp70) member 9)
- HSPB1 (heat shock protein family B (small) member 1)
- HSPB2 (heat shock protein family B (small) member 2)
- TNC (tenascin C)
- IGF1R (insulin like growth factor 1 receptor)
- CXCR1 (C-X-C motif chemokine receptor 1)
- IL17A (interleukin 17A)
- ITGA5 (integrin subunit alpha 5)
- SMAD3 (SMAD family member 3)
- SMAD4 (SMAD family member 4)
- MMP1 (matrix metallopeptidase 1)
- MMP19 (matrix metallopeptidase 19)
- MT1A (metallothionein 1A)
- MYH8 (myosin heavy chain 8)
- MYH9 (myosin heavy chain 9)
- DDR2 (discoidin domain receptor tyrosine kinase 2)
- OSM (oncostatin M)
- PDGFA (platelet derived growth factor subunit A)
- PIK3CA (phosphatidylinositol-4,5-bisphosphate 3-kinase catalytic subunit alpha)
- PIK3CB (phosphatidylinositol-4,5-bisphosphate 3-kinase catalytic subunit beta)
- PIK3CD (phosphatidylinositol-4,5-bisphosphate 3-kinase catalytic subunit delta)
- PIK3CG (phosphatidylinositol-4,5-bisphosphate 3-kinase catalytic subunit gamma)
- PPARG (peroxisome proliferator activated receptor gamma)
- HTRA1 (HtrA serine peptidase 1)
- PTGS1 (prostaglandin-endoperoxide synthase 1)
- PTN (pleiotrophin)
- CXCL12 (C-X-C motif chemokine ligand 12)
- SMN1 (survival of motor neuron 1, telomeric)
- SMN2 (survival of motor neuron 2, centromeric)
- SPP1 (secreted phosphoprotein 1)
- TGFBI (transforming growth factor beta induced)
- KLF10 (KLF transcription factor 10)
- TIMP1 (TIMP metallopeptidase inhibitor 1)
- TNFAIP6 (TNF alpha induced protein 6)
- VIM (vimentin)
- WNT2 (Wnt family member 2)
- APOL1 (apolipoprotein L1)
- TP63 (tumor protein p63)
- HSPB3 (heat shock protein family B (small) member 3)
- ATP6AP2 (ATPase H+ transporting accessory protein 2)
- YAP1 (Yes1 associated transcriptional regulator)
- SIRT3 (sirtuin 3)
- SMUG1 (single-strand-selective monofunctional uracil-DNA glycosylase 1)
- RTTN (rotatin)
- IL22 (interleukin 22)
- TINAGL1 (tubulointerstitial nephritis antigen like 1)
- ADAM33 (ADAM metallopeptidase domain 33)
- NLRC5 (NLR family CARD domain containing 5)
- HUS1B (HUS1 checkpoint clamp component B)
- CACNA1G-AS1 (CACNA1G antisense RNA 1)
- LAMA1 (laminin subunit alpha 1)
- SKOR1 (SKI family transcriptional corepressor 1)
- MIR188 (microRNA 188)
- MIR205 (microRNA 205)
- MIR96 (microRNA 96)
- MIR637 (microRNA 637)
- H3P10 (H3 histone pseudogene 10)
